Organism: Homo sapiens
Source: Human Phenotype Ontology gene annotations

Genes with this phenotype in their diseases (10):
- AKT3 (AKT serine/threonine kinase 3): Hemimegalencephaly (ORPHA:99802, frequent)
- HRAS (HRas proto-oncogene, GTPase): linear nevus sebaceous syndrome (OMIM:163200)
- KRAS (KRas proto-oncogene, GTPase): linear nevus sebaceous syndrome (OMIM:163200)
- MTOR (mechanistic target of rapamycin kinase): Hemimegalencephaly (ORPHA:99802, frequent)
- NRAS (NRAS proto-oncogene, GTPase): linear nevus sebaceous syndrome (OMIM:163200)
- PEX19 (peroxisomal biogenesis factor 19): peroxisome biogenesis disorder 12A (Zellweger) (OMIM:614886, 1/1)
- PIK3CA (phosphatidylinositol-4,5-bisphosphate 3-kinase catalytic subunit alpha): Hemimegalencephaly (ORPHA:99802, frequent)
- POLR3A (RNA polymerase III subunit A): Wiedemann-Rautenstrauch syndrome (ORPHA:3455, frequent)
- PTCH1 (patched 1): holoprosencephaly 7 (OMIM:610828, 1/4)
- RNF135 (ring finger protein 135): Overgrowth-macrocephaly-facial dysmorphism syndrome (ORPHA:137634, occasional)

Further genes annotated to more specific terms (7):
CPLX1, CTBP1, FGFRL1, LETM1, MAF, NSD2, WHCR

Phenotype: Cranial asymmetry
Asymmetry of the bones of the skull.
Identifier: HP:0000267
Synonyms: Asymmetry of cranium; Cranial vault asymmetry
Parent terms: is a Abnormal calvaria morphology
Child terms with annotated genes: Craniofacial asymmetry (7)
